Gene list: response to alkaline pH (GO:0010446)
Species: Caenorhabditis elegans
Database: WormEnrichr library Coexpression Predicted GO Biological Process 2018
Set type: genes predicted for the term from their co-expression with genes already linked to it

Genes (200):
aat-5, abts-3, acr-19, acy-2, aex-3, aex-6, amt-2, amt-3, avr-14, bug-1, cab-1, cal-4, camt-1, casy-1, cat-1, ccb-1, cccp-1, cdk-14, cdka-1, ceh-14, ceh-18, ceh-24, cfi-1, cha-1, cho-1,
cka-2, ckk-1, ckr-2, clip-1, cmk-1, cpna-4, cpna-5, cwp-5, daf-37, daf-38, daf-5, dgk-1, dkf-2, dop-1, dop-2, dop-3, dop-5, dop-6, dyn-1, eat-4, egl-10, egl-2, egl-21, egl-3, egl-36,
egl-47, egl-8, F10E7.9, F21D12.3, F54C9.7, flp-1, flp-13, flp-18, flp-7, flp-9, frm-3, gar-1, gar-2, gbb-1, gbb-2, gcy-15, gcy-8, glc-3, glr-3, glr-5, gnrr-4, gpa-14, gpa-2, gpa-3, gpa-7,
gpcp-1, grk-2, hda-4, hif-1, ida-1, irk-1, jnk-1, jph-1, K09E9.4, K11H12.9, kcc-2, kcnl-2, kin-1, kin-2, klu-1, klu-2, kvs-1, lad-2, lgc-30, lgc-31, lgc-39, lgc-41, lgc-46, lgc-50, lgc-56,
lgc-57, lgc-58, lin-14, lite-1, lron-14, M03C11.1, madd-4, marc-5, mec-1, mec-18, mec-4, mef-2, mgl-2, mgl-3, mod-1, nca-2, ncx-4, nhr-6, nlp-1, nlp-14, npr-16, npr-18, npr-27, npr-28, npr-3,
npr-4, odr-3, olrn-1, pag-3, pde-1, pde-3, pde-4, pdfr-1, plc-1, ptl-1, qui-1, rab-3, rab-37, rbf-1, rga-6, rimb-1, sad-1, saeg-1, sbt-1, scd-2, ser-2, ser-3, ser-4, ser-7, slo-1,
slo-2, sng-1, snn-1, snt-1, snt-3, snt-4, snt-7, sol-1, sta-1, syd-1, tag-180, tbc-16, tbc-8, tmc-1, tom-1, tpa-1, trk-1, trp-1, trp-2, twk-17, twk-7, twnk-1, tyra-3, ubc-17, ubc-21,
unc-10, unc-103, unc-104, unc-13, unc-14, unc-16, unc-17, unc-18, unc-2, unc-25, unc-31, unc-36, unc-41, unc-43, unc-47, unc-49, unc-58, unc-64, unc-7, unc-73, unc-77, unc-79, unc-80, unc-9, zfh-2
